# avascular cornea development in camera-type eye

Organism: Mus musculus
Source: Gene Ontology annotations
Aspect: biological process
Evidence codes: IMP mutant phenotype

The progression of an avascular cornea over time, from its formation to the mature structure. Corneal avascularity (the absence of blood vessels in the cornea) is required for optical clarity and optimal vision. Avascular corneas are present in most animals, except Manatees.

Genes annotated directly (1):
- Gsdma3 (gasdermin A3): acts upstream of or within, IMP PMID:9617549

Further genes annotated to more specific terms (1):
Angptl7

Identifier: GO:0036331
Synonyms: avascular cornea development
Parent terms: is a cornea development in camera-type eye
Child terms with annotated genes: negative regulation of vasculature development involved in avascular cornea development in camera-type eye (1)
